Organism: Homo sapiens
Source: Enrichr library Rummagene signatures
Set type: gene sets mined from supplementary tables of open-access papers
Resource: https://rummagene.com/

Labelled up (13):
ALDH1A1 EEF2 H2BC13 MYH9 PFN2 RPL29 RPS25 RPS26 RPS26P11 RPS29 RPS3A RPSA RPSA2

Gene list: PMC8375304-Table 5.XLSX-Reactome up-regulated-Unnamed 41
Study: PMC8375304
